PG-9 maleate
Homo sapiens, Probes & Drugs

Targets (5):
- CHRM1 (cholinergic receptor muscarinic 1): biochemical pActivity 6.96
- CHRM2 (cholinergic receptor muscarinic 2): biochemical pActivity 6.96
- CHRM3 (cholinergic receptor muscarinic 3): biochemical pActivity 6.96
- CHRM4 (cholinergic receptor muscarinic 4): biochemical pActivity 6.96
- CHRM5 (cholinergic receptor muscarinic 5): biochemical pActivity 6.96
